hsa-miR-29c
Homo sapiens, Harmonizome dataset TargetScan Predicted Conserved microRNA Targets

Link: http://www.targetscan.org/cgi-bin/targetscan/vert_70/targetscan.cgi?mirg=hsa-miR-29c
Set type: microRNA
Association: target gene-microRNA associations predicted using conserved miRNA seed sequences
Measurement: association by computational motif search

Genes (1073):
PCDHAC2, PCDHAC1, IFT70B, PXYLP1, PCDHA10, PCDHA11, PCDHA12, PCDHA13, EIF4E2, VEGFA, ROBO1, PCDHA2, PCDHA3, PCDHA1, PCDHA6, PCDHA7, PCDHA4, PCDHA5, PCDHA8, PCDHA9, LYSMD1, TMEM236, MEX3B, RLF, GPATCH2,
CLMN, ERCC6, IFI30, MBTD1, NASP, RNF19A, DTWD2, IREB2, CCNJ, GRIP1, PXDN, FEM1B, DGKH, SESTD1, SLC16A14, VCPKMT, HAPLN3, ATAD2B, PDIK1L, LAMA2, RAB30, PAPOLG, COL3A1, GPR37, TMOD3,
FERMT2, GSTA4, PPIC, SLC6A14, SCML2, KIF26B, NCKAP5, SGCB, COL2A1, TIMM8B, COL15A1, STMP1, COL4A5, COL4A1, DNMT3B, HMCN1, TFEC, TMEM183A, TMEM183BP, PAN2, YBX3, FBN1, TMEM178B, ABCB6, MAP6,
MLIP, COL1A2, ENTPD7, CCSAP, ELN, ZKSCAN7, NAP1L3, TPK1, KIF26A, PURG, LPL, KMT5C, SLC22A7, DPYSL5, NAPB, TNFAIP3, PGAP2, ISG20L2, MAPRE1, TIMCC, COL6A3, PMP22, METAP2, SMTNL2, SHROOM2,
SFTA3, FAM241A, PDGFC, SMIM17, FOXJ2, HBP1, HIF3A, ASAP2, TFAP2C, DCAF12L1, ZHX3, KCNK10, DGKD, MCMBP, RNF39, TTC9, BACH2, ZSCAN25, PGAP1, EML5, GCSH, KREMEN2, SLC5A8, ZBTB5, HRH3,
COL4A4, TNFRSF1A, ARF5, SH3PXD2A, TFEB, VHL, SAMTOR, PHC1, ANKRD13B, LIMS1, NPAS3, TET2, PLXNA1, PRPF40A, TPM1, ATP1B4, ADAMTS7, COL4A6, SGK1, BAK1, IGF1, RFLNB, NREP, ZNF704, NUP160,
COL22A1, JMY, ENHO, KCTD5, ADAMTS10, ICOS, ARRDC3, ASPH, EML6, ZNF469, ADAMTS9, ELF2, COL7A1, SETDB1, WBP1L, STMN2, ELOVL4, AKAIN1, TDG, AMER1, CRISPLD1, COL6A2, BRWD3, CAV2, COL11A1,
KPNA1, ANKRD13C, USP34, COL5A2, MED12L, POGLUT2, HBEGF, ETV6, ZFP36L1, NUDT11, GLIS2, PRKAB2, HPCAL4, RIT1, PTEN, CAPRIN1, XKR7, COMMD2, IGSF1, CSRNP2, AAR2, FRAT2, GXYLT2, GNG12, MARCHF1,
EHD2, CD276, FAM167A, COL4A2, PITPNM2, TRIM63, PTP4A1, SCAMP5, ABCE1, MXD1, COL5A3, ANKRD49, LARP4B, KLHL28, TRA2B, EMSY, N4BP2, MEGF6, MORF4L2, PHLDB3, TBC1D7, PRR14L, CPS1, DENND1B, NAV3,
MYCN, TET1, EIF2S1, GRPEL2, SIKE1, EFNA5, ZNF282, RTKN2, MYBL2, HNF4G, PPP1R15B, SNX24, TLCD3B, DDX3X, RIC1, MGAT4A, BCL11A, YPEL2, NFIA, CHSY1, REST, CHFR, SYPL2, REV3L, IL1RAP,
GEMIN2, MEST, ZNF396, GMFB, TMTC3, BLMH, COL1A1, STRN4, TRIM37, SIDT1, DCX, IFFO1, AHR, HDAC4, MAU2, C5orf15, HS3ST3B1, PAIP2, DBT, MLF1, DIO2, ZNF346, ATXN1, TRPC6, DOLPP1,
ATG9A, NKRF, OSTC, SPRY1, GPX7, SIDT2, TMEM169, FAM193B, TLL1, KLHL8, CDC42SE1, DAAM2, RAPGEFL1, KIF24, PLAG1, OXTR, FREM1, CEP68, LOX, CLDN1, RHOBTB1, VASH1, STX17, PPP1R13B, NID1,
PTHLH, UBTD2, GNB4, TRIB2, DENND6A, ERLIN2, PTX3, ADAMTS2, RAP1GDS1, DNMT3A, SNIP1, TUBB2A, CDKL2, TAF11, XKR6, SMPD3, NOTCH2, GAB1, NSD1, PDGFRB, RNF141, VPS37C, SS18L1, R3HDM4, B3GNT5,
HMGN3, WASF1, DENND5B, OSBP, COL4A3, SETDB2, CEACAM1, VPS13C, ANKRD52, SPTY2D1, LRP6, PARG, PRKRA, GPI, HAS3, ARSB, TRIL, SH3PXD2B, MINAR1, DYNLT1, RARB, NAV2, PCYT1B, CMPK1, CREB5,
GID8, INSIG1, UBE2K, CASP7, ZDHHC5, FRAS1, SHPRH, JARID2, TMEM33, ITGB1, PDHX, ISL1, HMGCS1, AK1, STAG2, FBXW7, CAMK1D, EML4, RIPOR2, DDX46, NDN, DIP2C, KNOP1, GNS, COL21A1,
FNDC5, PIK3R1, AGPAT4, SPARC, KMT5B, CPSF7, SENP1, SNX4, OSBPL6, HMGCR, CTDSPL2, NID2, KIAA1549, LYPLA1, ZNF518B, ADA, SNRK, NAV1, N4BP2L1, USP6NL, KCTD20, STK38L, SOWAHC, ABHD4, ISLR2,
THSD4, MTSS2, PALM2AKAP2, MAPRE2, GGCT, UACA, CCNL2, UPK1B, FGA, UBIAD1, MAFB, VASH2, YY1, ARHGEF10, NKAPD1, NANOS1, ADAMTS6, CILP2, HTR7, PEX5, NEXMIF, HELZ, CLK2, FZD5, KLHL25,
WAC, SLC16A1, QKI, JAZF1, CYCS, EVA1A, POLE3, IL10RB, RIOK3, POLR1D, CCNYL1, PPP4R3B, REPS2, E2F7, COL6A6, PPM1E, AMOT, LSM11, BCL11B, IFFO2, GARRE1, MATCAP2, WDFY1, TRPM8, PPIP5K2,
TRAF5, VAMP7, SVEP1, PRR3, CCND2, KIF5B, USP42, PLEKHA8, CHIC2, FBXL20, DSC2, CBX2, HSPG2, MACROH2A1, STARD9, USP37, COL5A1, CECR2, PER3, DRP2, CA2, RNF214, PLEKHA1, FOS, RFX7,
SLC71A2, KDM5B, KDM5C, DNAJB11, MFAP3, AP1G1, SAMD4A, KCNMA1, DIABLO, EPS15, ERC1, MBLAC2, CNOT8, CRYBG1, ARVCF, IQCJ-SCHIP1, SCHIP1, KBTBD8, HAPSTR1, CSPG4, ETV4, LARP4, CEP97, SLC30A3, MLXIP,
SCN7A, JPT1, NKAIN1, TRIM9, PROSER1, TMEM201, KLF4, TADA2B, SUN1, NKTR, FREM2, VTA1, SIX5, CDC7, CAPN7, MAPKBP1, MAPK10, PLEKHH2, DCAF12, SDK1, CAMSAP2, TGFB2, MLLT11, JOSD1, SLC36A1,
LIF, ZMIZ1, RNF138, MYO16, TRAM2, ZBTB43, ATP6V1A, FIGN, PPM1D, GPCPD1, KY, CALM3, PLEKHF2, CTNNBIP1, PAG1, GLIS3, TSC22D3, LRCH1, C1orf226, VIPAS39, XKR4, ADAM12, BEAN1, SH3GLB1, SMIM21,
CACFD1, LOXL4, AKAP19, SLC39A9, SH3BP5L, ZBTB47, RAB12, MAZ, CDK6, STX16, COL24A1, MARK3, YWHAE, USF3, SVIL, KCTD3, ADAMTS17, TRAF4, SLC35B2, INA, DNM3, CCDC117, PLPPR5, RERE, RIC3,
DLGAP2, MOG, BCORL1, TMEM65, AP3M1, PALM, NOL4L, CUEDC1, ZNF362, AP4E1, MAP4K4, TET3, NRSN1, MAP2K4, SPNS1, CELF2, SLC25A15, TATDN2, CDC42BPA, UBN2, ARL4A, SCAF11, FSTL1, DNAJB2, ZC4H2,
GCC2, LAMC2, CCN4, DIXDC1, XPNPEP1, UNK, BTG2, TSPAN14, KCTD15, EMP2, GNG2, PRKG1, FZD4, USP31, BLTP3A, MAP2K6, WWTR1, ATP1B1, SERPINH1, COL19A1, CLEC3A, MTMR4, TUBB2B, XRN1, LAMTOR1,
STAMBP, BRWD1, CPT2, ADAMTS18, FBXW2, DICER1, NCMAP, ZIC5, RASAL2, MED26, OTUD1, PHACTR2, LNPEP, ZCCHC17, PIK3R3, RBFOX2, MFAP2, ARK2C, CCNT2, GPR85, SYT9, OTULIN, RTL5, KLHL42, PLSCR3,
XPO4, EN1, SPPL2B, PLP1, TIAM1, ZBTB46, NR3C1, CAVIN1, CPEB3, NANP, NFAT5, TMEM86A, PIAS4, CLEC2L, LTBR, MMP24, KCNIP2, WSCD2, CNOT6, KDM4B, PRRC2C, TGIF2, FAM168B, HNRNPF, AMMECR1L,
VPS36, ADAMTS19, NAA40, RSKR, SLC43A1, ZBTB41, PLPPR4, DUSP2, NCOA3, RIC8A, DRD1, TMED9, UBFD1, TTYH2, PDGFB, KCTD1, ZFP36, URM1, PI15, TBX21, ARMC8, UBTF, CBX6, DCLK3, XPO5,
FBXL18, CLCN5, CELF6, INO80D, STRN3, DPP4, DIP2B, MGA, SHISAL1, KIFC2, MIDEAS, GNA13, ABHD5, PPP1R3D, ZBTB34, SH3RF3, MRE11, OSBPL3, NEBL, PDK4, KLHDC3, NCOA4, ZFP91, TMEM132A, FOXO3,
GRM4, FBXW9, POPDC1, MIER3, TANC1, F11R, HDGF, YRDC, PTBP3, HEPACAM, PTPRD, TRIM66, CEP85L, MSTN, LOXL2, C1QTNF6, FRMD4A, STAT3, KDM2A, KIRREL1, UNC13B, ZMYM2, OTUD4, ITGA11, SIAH3,
CBX1, HOOK3, CAMK2G, CCDC50, CORO6, FAXC, SLC43A2, LRRC58, SSC4D, HAPLN1, ARNT, FOXN3, IMPDH1, PSEN1, BMP1, SLC16A2, LAMC1, PPARD, RAB15, SUB1, L3MBTL4, CAMKK2, EPHB3, NRAS, RALGPS1,
RMND5A, SPATA2L, PDP2, RHBDD1, KIAA1549L, ZNF385C, TNRC18, SLC25A22, KMT5A, HYCC2, C1orf21, TACC1, TNFAIP1, COL16A1, DSG3, RYBP, TXLNG, FAM13B, SPAST, MAT1A, DPYSL2, KDM6B, PRICKLE2, FGD4, ADCYAP1R1,
USP2, BAIAP2, RCC2, SBF2, PCGF3, TRAFD1, BMF, WDR81, ITGA6, MCL1, EPHA10, RNF122, LDLRAD4, SGMS2, MSL1, LMLN, SNTB2, PHLPP2, HOXC13, PHF14, NKIRAS2, DCLK1, GID4, NCOR2, POU2F1,
TMEM163, NCKAP5L, VPS25, ZFYVE26, MATCAP1, ARHGAP36, DCUN1D4, SBNO1, PRRT4, STX1A, CTSF, EMP1, ARHGAP20, LGI2, IL17RD, SOX12, TMEM151B, SPSB4, FKBP4, TTC14, BRD3, KPNA4, ARFGEF2, GPAM, NPAS4,
FOXO4, FBRS, MAST4, ZMYM3, CCDC28B, IRS1, DTX4, SYT14, CEMIP, CTNND1, STRN, GTPBP2, CALCR, GGA1, KLHDC10, DCAF7, TMEM250, PURA, DCUN1D5, AKAP13, DCP2, ANTXR2, DCAF5, EVA1B, SLC24A4,
PTPN1, ATP2B4, MIGA2, XXYLT1, CNR1, SLC7A6, SERINC5, TP53INP1, U2SURP, G6PC1, CCSER2, TSPAN9, FCHSD1, PEAK1, EIF2S2, BSDC1, ELMO2, NAA60, DOT1L, CACNG4, SLC1A2, ATRN, SYT2, NLGN3, AMFR,
RAPH1, LPGAT1, C11orf87, LDLRAP1, RCOR1, ADAM19, CTC1, MTX3, ERP44, SLC25A44, CX3CL1, ADAMTS5, DPF1, BTBD7, NFIB, ARPP19, DLG2, SEMA5B, AKT3, POU2F2, SHROOM4, AMMECR1, MOB1B, KCNJ12, HNRNPUL1,
PER1, SERBP1, AFF4, KIF3B, CBX5, VANGL1, PAQR3, BACE1, ZBTB10, IDE, ASIC1, SYT7, RBSN, BCL7A, MAP6D1, TSPAN4, SLC6A17, FAM53C, SCN3B, ANK3, ARHGAP31, BAHD1, AKAP5, PKNOX2, ZNF512B,
TYW5, CSNK1G1, CHMP6, NFATC4, RUNX1T1, FRS2, MMP2, ZNF532, DIRAS1, UNKL, RORA, DEF8, DHTKD1, TMEM266, ATP7A, ZDHHC21, FCHO1, SARM1, SETD5, KDM5A, UBE2H, KLF12, NFIX, FBXO45, CAMTA1,
GSK3B, WDR26, SCMH1, CCDC88A, LSM14B, SRGAP2, ACACA, NEGR1, BDH1, LASP1, ZER1, OTUB2, RAB40C, MAP3K2, TP53INP2, IKZF4, ZNF24, DLGAP1, TMEM255A, SAP30L, HLF, GAS7, NUCKS1, EDC3, SLC31A1,
CTDSP2, MROH6, SOCS7, BCL2L2, NUFIP2, ANK1, RPS6KA3, FAM131B, ZBTB40, SPRY4, GK5, CYTH3, SMIM12, PHF21A, AQP4, KLHL9, TMEM259, ONECUT2, LUZP1, WASF2, DEDD, CANX, TRAF3, LEP, VCL,
DNAL1, PLXNA4, SCAI, RAB14, PITPNM3, ZDHHC15, C21orf91, SKI, SLITRK4, ELL2, SEPTIN3, BCL9L, PITPNA, ZFX, ATG14, RNF169, ENAH, BBC3, DAB2IP, MGAT4B, SYNCRIP, HIP1, IGF2BP1, FMN1, HEYL,
CALU, NDST1, RLIM, RAP1GAP2, ARRB1, ARRDC4, ZNF609, C5orf24, FAM124A, RNF144B, IRGQ, MAFG, RTL6, TNRC6B, TMEM229B, ILDR2, FBXO41, RAB6B, STK35, NATD1, SP1, TMEM127, NFATC3
